Organism: Homo sapiens
Source: ChEA3 tissue library, adipose
Content: genes co-expressed with the factor in samples of this tissue

Co-expressed genes (300):
MTATP6P2, ZNF641, CABP4, TMEM213, UBQLNL, VSIG2, SLC67A1-AS, TUBD1, AC004158.1, PPP1R26P4, RP11-325P15.1, MRPS21P1, XK, THAP12P2, DCDC2, RP11-424C20.2, GDPD1, AC006116.27, OAZ3, LA16C-431H6.6, RP11-315D16.2, FAM86C2P, LNX2, UBIAD1, PARD6G,
FSD1, CTD-2265D6.2, NAA80, RP5-877J2.1, SNAI3, CH17-64J14.4, XKR8, NRF1, HPSE, CRPPA, STUM, HRK, STAG3L2, ZSCAN29, METTL6, MRPL48, ABCA13, PIGM, PCDHGB2, SLC38A6, DNAL4, DHODH, PATZ1, SLC24A1, MTERF4,
DELEC1, LYSMD3, CTC-281F24.3, CSTF1, SRBD1, CCDC127, ZNF510, TIGD2, DUSP11, RCHY1, FOXF2, WDR76, RP11-488C13.1, GOLGA2P5, CTD-3088G3.8, INAFM1, PLEKHG1, GPBAR1, NOM1, FBXW11, ARHGAP10, LAGE3, FAUP1, PDGFC, ZNF43,
PIGA, COG2, PLPPR2, BACH2, KDM4A, H2BC26, TBC1D22A, CARD19, DOK5, GTF2IRD2, TSHZ1, COQ4, NPTXR, ATF1, TSTD2, AKAP19, RP11-705C15.2, ABHD5, HEXIM1, THAP3, RP11-449H3.3, ZNF528, TNNT1, ADHFE1, SETP5,
POGLUT1, STOX2, REC8, RBM33, PEX13, TJAP1, PPIP5K1, VENTX, NFE2L3, B3GNT2, NCF1, MIDEAS, CEP104, NOP10, ZNF778, GALNS, HDAC4, NKAP, RCCD1, CEP85L, ZFP91-CNTF, ZCCHC2, ZNF428, DHX33, ZKSCAN1,
CH17-385C13.2, ACADL, CUL9, C1QTNF7, METTL8, WDR18, PARP12, WDR48, GTF3C2, RAB11A, ACOT11, SCLY, Z97634.3, MMRN1, WDR33, NOL9, MRE11, BCKDHA, TMEM154, ITGA8, H2BC6, SIRT1, H3C15, H3C14, BTD,
GBA2, AIG1, DOP1A, FAM177A1, SPTLC3, METTL17, RNF123, KIF2A, GDF7, ACHE, SLC8B1, GGH, NXPE3, TMED4, NECAB1, SLC43A2, RHOG, SEMA3F, CASK, RPRD2, DNAJC15, MAF, ARFIP1, C2CD5, AMFR,
EGFLAM, CD302, DAPK2, SUOX, TPSAB1, SNCA, XAB2, EXOC1, SIK3, TBX15, ETV6, GTF2IP1, FLCN, SLC35E1, XPO6, ALDH7A1, HIPK1, BIN2, NPHP3, UBXN11, BRD3, SYT17, IPO8, MARK3, RB1,
MXI1, NYNRIN, ERBIN, SCAF8, NDUFV3, STMP1, CMTM6, DENND4B, SLC11A1, COQ10B, FEM1A, UBE4B, STRN, NSMAF, RNF6, PXK, ZNF322, SLC12A6, DIP2C, FCGR2B, ZNF75A, SLC24A3, ATP6V1B2, ZC3H12A, TRIM13,
NCBP1, FITM2, SOX18, ZC3HAV1, SNX29, DNAH1, MCMBP, NUBP2, TPRG1, NEU1, LDB1, WASHC5, GPD2, MFN1, DNASE1, LMOD3, FGFR1OP2, HEBP1, ARID2, ZNF277, MAX, FCGR3B, RAB29, CAPRIN2, IQGAP2,
ZFYVE16, KMT2B, ARHGEF15, TIMMDC1, SGSM2, NSD2, STAMBPL1, ADAP2, RBM38, VGLL4, UPF2, NLRC5, METTL2B, ZBED1, CNOT1, CEBPB, STXBP1, LLPH, TRAPPC1, NOCT, USP24, NFAT5, ZFHX3, DDX39B, RPS26,
ASAP2, DIPK2B, PTPN23, HILPDA, CDKAL1, SCYL2, UBTF, PJA2, RBM23, ADCY9, BLCAP, SENP5, SIN3B, SCARA5, TMEM212, PREX1, DENND10, PCNX3, HIVEP2, ATP5F1D, RUFY3, ARHGEF6, CSNK1E, RAD54L2, FAM228B

Transcription factor: ZSCAN2 (zinc finger and SCAN domain containing 2)
